renal hypoplasia
Mus musculus (genes given as human orthologs), Harmonizome dataset MPO Gene-Phenotype Associations

Hypoplasia of the kidney. (Human Phenotype Ontology, HP_0000089)

Link: http://www.informatics.jax.org/searches/Phat.cgi?id=MP:0003446
Set type: phenotype
Association: gene-phenotype associations from phenotyping studies of knockout mice
Measurement: association by various assays depending on phenotype

Genes (37):
- ACVR2B (activin A receptor type 2B)
- AGTR2 (angiotensin II receptor type 2)
- ALDH1A2 (aldehyde dehydrogenase 1 family member A2)
- ARHGAP1 (Rho GTPase activating protein 1)
- BAG6 (BAG cochaperone 6)
- BCL2 (BCL2 apoptosis regulator)
- BMP4 (bone morphogenetic protein 4)
- BMP7 (bone morphogenetic protein 7)
- CRIM1 (cysteine rich transmembrane BMP regulator 1)
- DLG1 (discs large MAGUK scaffold protein 1)
- DNAH5 (dynein axonemal heavy chain 5)
- ETV4 (ETS variant transcription factor 4)
- EYA1 (EYA transcriptional coactivator and phosphatase 1)
- GATA2 (GATA binding protein 2)
- GDNF (glial cell derived neurotrophic factor)
- GREM1 (gremlin 1, DAN family BMP antagonist)
- HOXA13 (homeobox A13)
- IGF2BP1 (insulin like growth factor 2 mRNA binding protein 1)
- ILK (integrin linked kinase)
- LGR4 (leucine rich repeat containing G protein-coupled receptor 4)
- MEGF8 (multiple EGF like domains 8)
- NOS3 (nitric oxide synthase 3)
- NOTCH2 (notch receptor 2)
- PAX2 (paired box 2)
- PBX1 (PBX homeobox 1)
- PDS5A (PDS5 cohesin associated factor A)
- RDH10 (retinol dehydrogenase 10)
- RET (ret proto-oncogene)
- SALL1 (spalt like transcription factor 1)
- SALL4 (spalt like transcription factor 4)
- SIX1 (SIX homeobox 1)
- SIX2 (SIX homeobox 2)
- SLIT3 (slit guidance ligand 3)
- TCF21 (transcription factor 21)
- TFCP2L1 (transcription factor CP2 like 1)
- TP53 (tumor protein p53)
- WNT11 (Wnt family member 11)
